Organism: Mus musculus
Source: Alliance of Genome Resources curated wild-type expression
Aspect: anatomical structure

Genes expressed here (91):
- Nrp1 (neuropilin 1): (TS22, RNA in situ) PMID:11231073; (TS24, RNA in situ) PMID:11231073; 1 more
- Prrx2 (paired related homeobox 2): (TS22, RNA in situ) PMID:9403116; (TS23, RNA in situ) PMID:9403116
- Gli1 (GLI-Kruppel family member GLI1): (TS23, RNA in situ) PMID:34353359
- Has2 (hyaluronan synthase 2): (TS22, RNA in situ) PMID:27289075
- Map2k1 (mitogen-activated protein kinase kinase 1): (TS24, immunohistochemistry) PMID:18203667; (TS23, immunohistochemistry) PMID:18203667; 1 more
- Dkk3 (dickkopf WNT signaling pathway inhibitor 3): (TS26, RNA in situ) PMID:15759274; (TS24, RNA in situ) PMID:15759274; 1 more
- Sp7 (Sp7 transcription factor 7): (TS22, RNA in situ) PMID:19783797
- Msx1 (msh homeobox 1): (TS24, RNA in situ) PMID:1358591; (TS25, RNA in situ) PMID:1353971; 2 more
- Fhl2 (four and a half LIM domains 2): (TS22, immunohistochemistry) PMID:22461197; (TS22, immunohistochemistry) PMID:26759258
- Mapk3 (mitogen-activated protein kinase 3): (TS23, immunohistochemistry) PMID:18203667; (TS24, immunohistochemistry) PMID:18203667
- Vegfa (vascular endothelial growth factor A): (TS22, knock-in reporter) PMID:10433823
- Rbl2 (RB transcriptional corepressor like 2): (TS22, immunohistochemistry) PMID:12941628
- Tmsb10 (thymosin beta 10): (TS23, RNA in situ) PMID:24623079; (TS22, RNA in situ) PMID:24623079; 1 more
- Cpne7 (copine VII): (TS23, immunohistochemistry) PMID:30863901
- Atf6 (activating transcription factor 6): (TS22, RNA in situ) PMID:32758541
- Egfr (epidermal growth factor receptor): (TS26, immunohistochemistry) PMID:15690356
- Zfp354c (zinc finger protein 354C): (TS24, immunohistochemistry) PMID:12070276
- Hhip (Hedgehog-interacting protein): (TS23, RNA in situ) PMID:34353359
- Ntn3 (netrin 3): (TS22, RNA in situ) PMID:12889066
- Fosb (Fos B proto-oncogene, AP-1 transcription factor subunit): (TS23, RNA in situ) PMID:41573682; (TS22, RNA in situ) PMID:41573682
- Hsp90aa1 (heat shock protein 90, alpha (cytosolic), class A member 1): (TS23, RNA in situ) PMID:12495215
- Sfrp4 (secreted frizzled-related protein 4): (TS22, RNA in situ) PMID:39101661; (TS23, RNA in situ) PMID:39101661; 1 more
- Rdh10 (retinol dehydrogenase 10 (all-trans)): (TS24, RNA in situ) PMID:17849458; (TS22, RNA in situ) PMID:17849458
- Dcn (decorin): (TS23, immunohistochemistry) PMID:22355375
- Postn (periostin, osteoblast specific factor): (TS28, immunohistochemistry) PMID:15386274; (TS27, immunohistochemistry) PMID:15042709
- Sox2 (SRY (sex determining region Y)-box 2): (TS23, immunohistochemistry) PMID:30654938
- Gli3 (GLI-Kruppel family member GLI3): (TS23, RNA in situ) PMID:12385751
- Erbb2 (erb-b2 receptor tyrosine kinase 2): (TS24, immunohistochemistry) PMID:15690356; (TS26, immunohistochemistry) PMID:15690356
- Dusp10 (dual specificity phosphatase 10): (TS26, immunohistochemistry) PMID:29445242; (TS24, immunohistochemistry) PMID:29445242
- Rarg (retinoic acid receptor, gamma): (TS22, RNA in situ) PMID:1353971; (TS23, RNA in situ) PMID:1353971
- Ccn2 (cellular communication network factor 2): (TS25, RNA in situ) PMID:15981023
- Itm2a (integral membrane protein 2A): (TS26, RNA in situ) PMID:25079563; (TS25, immunohistochemistry) PMID:25079563; 7 more
- Il11ra2 (interleukin 11 receptor subunit alpha 2): (TS23, RNA in situ) PMID:7813775; (TS26, RNA in situ) PMID:7813775
- Hmga2 (high mobility group AT-hook 2): (TS22, immunohistochemistry) PMID:30654938; (TS24, immunohistochemistry) PMID:30654938; 5 more
- Hspg2 (perlecan (heparan sulfate proteoglycan 2)): (TS26, immunohistochemistry) PMID:15928325
- Prph (peripherin): (TS26, immunohistochemistry) PMID:15604101
- Wnt5a (WNT family member 5A): (TS22, RNA in situ) PMID:21879290; (TS23, RNA in situ) PMID:21879290; 1 more
- Slit3 (slit guidance ligand 3): (TS26, RNA in situ) PMID:11520671; (TS22, RNA in situ) PMID:11520671; 1 more
- Frzb (frizzled-related protein): (TS23, RNA in situ) PMID:10415363
- Sdc2 (syndecan 2): (TS23, immunohistochemistry) PMID:8187643
- Map2k2 (mitogen-activated protein kinase kinase 2): (TS23, immunohistochemistry) PMID:18203667; (TS22, immunohistochemistry) PMID:18203667; 1 more
- Jag1 (jagged 1): (TS24, RNA in situ) PMID:9108364; (TS26, RNA in situ) PMID:9108364
- Osr2 (odd-skipped related 2): (TS27, RNA in situ) PMID:23872338
- Pthlh (parathyroid hormone-like peptide): (TS27, knock-in reporter) PMID:38058151
- Frg1 (FSHD region gene 1): (TS23, RNA in situ) PMID:27234941; (TS24, immunohistochemistry) PMID:27234941; 1 more
- Mir203 (microRNA 203): (TS22, RNA in situ) PMID:22753148
- Nrp2 (neuropilin 2): (TS24, RNA in situ) PMID:11231073; (TS26, RNA in situ) PMID:11231073
- Pdlim7 (PDZ and LIM domain 7): (TS27, immunohistochemistry) PMID:20706776
- Ahr (aryl-hydrocarbon receptor): (TS27, immunohistochemistry) PMID:12068950; (TS27, RNA in situ) PMID:12068950
- Ptch2 (patched 2): (TS23, RNA in situ) PMID:34353359
- Lhx8 (LIM homeobox protein 8): (TS22, RNA in situ) PMID:12703558
- Inhba (inhibin beta-A): (TS22, RNA in situ) PMID:19587158; (TS28, RNA in situ) PMID:19587158
- Nell1 (NEL-like 1): (TS22, immunohistochemistry) PMID:23264108
- Aldh1a2 (aldehyde dehydrogenase family 1, subfamily A2): (TS26, RNA in situ) PMID:9106168; (TS24, RNA in situ) PMID:11744377; 1 more
- Fam20c (FAM20C, golgi associated secretory pathway kinase): (TS28, immunohistochemistry) PMID:20644212; (TS28, RNA in situ) PMID:20644212
- Dlx1 (distal-less homeobox 1): (TS22, RNA in situ) PMID:11180832; (TS23, RNA in situ) PMID:11180832; 1 more
- Cdc42 (cell division cycle 42): (TS23, immunohistochemistry) PMID:29684584
- Zeb2 (zinc finger E-box binding homeobox 2): (TS24, RNA in situ) PMID:22350174; (TS22, RNA in situ) PMID:22350174
- Ncam1 (neural cell adhesion molecule 1): (TS22, RNA in situ) PMID:12489161; (TS23, RNA in situ) PMID:12489161
- Pten (phosphatase and tensin homolog): (TS23, immunohistochemistry) PMID:18203667
- Mapk1 (mitogen-activated protein kinase 1): (TS23, immunohistochemistry) PMID:18203667; (TS24, immunohistochemistry) PMID:18203667
- Nid1 (nidogen 1): (TS22, immunohistochemistry) PMID:27588418
- Barx1 (BarH-like homeobox 1): (TS24, RNA in situ) PMID:9541211
- Jup (junction plakoglobin): (TS22, immunohistochemistry) PMID:11878758
- Hspa8 (heat shock protein family A (Hsp70) member 8): (TS23, RNA in situ) PMID:12495215
- Sema3a (sema domain, immunoglobulin domain (Ig), short basic domain, secreted, (semaphorin) 3A): (TS26, RNA in situ) PMID:11231073
- Sfrp2 (secreted frizzled-related protein 2): (TS22, RNA in situ) PMID:10415363; (TS23, RNA in situ) PMID:10415363
- Ern1 (endoplasmic reticulum to nucleus signalling 1): (TS22, RNA in situ) PMID:32758541
- Mir98 (microRNA 98): (TS22, RNA in situ) PMID:22753148
- Aldh1a3 (aldehyde dehydrogenase family 1, subfamily A3): (TS24, RNA in situ) PMID:11744377
- Fmod (fibromodulin): (TS25, immunohistochemistry) PMID:22355375
- Six1 (sine oculis-related homeobox 1): (TS23, RNA in situ) PMID:39101661; (TS22, RNA in situ) PMID:39101661
- Smoc2 (SPARC related modular calcium binding 2): (TS22, RNA in situ) PMID:22152679
- Sema3f (sema domain, immunoglobulin domain (Ig), short basic domain, secreted, (semaphorin) 3F): (TS22, RNA in situ) PMID:11231073
- Zeb1 (zinc finger E-box binding homeobox 1): (TS22, RNA in situ) PMID:22350174; (TS24, RNA in situ) PMID:22350174
- Rb1 (RB transcriptional corepressor 1): (TS24, RNA in situ) PMID:22300525
- Runx2 (runt related transcription factor 2): (TS22, RNA in situ) PMID:15136142; (TS22, RNA in situ) PMID:19783797; 2 more
- Rps6ka3 (ribosomal protein S6 kinase A3): (TS22, RNA in situ) PMID:24416220; (TS26, RNA in situ) PMID:24416220
- Dnaja1 (DnaJ heat shock protein family (Hsp40) member A1): (TS23, RNA in situ) PMID:12495215
- Dkk2 (dickkopf WNT signaling pathway inhibitor 2): (TS24, RNA in situ) PMID:15759274; (TS23, RNA in situ) PMID:15759274; 1 more
- Ptch1 (patched 1): (TS27, RNA in situ) PMID:15721142; (TS23, RNA in situ) PMID:34353359
- Mir193a (microRNA 193a): (TS22, RNA in situ) PMID:22753148
- Dipk2a (divergent protein kinase domain 2A): (TS24, RNA in situ) PMID:18651652; (TS24, RNA in situ) PMID:19587158; 5 more
- Sdc1 (syndecan 1): (TS28, immunohistochemistry) PMID:17608588; (TS26, immunohistochemistry) PMID:17608588
- Gli2 (GLI-Kruppel family member GLI2): (TS22, RNA in situ) PMID:9655803; (TS23, RNA in situ) PMID:12385751
- Axin2 (axin 2): (TS27, knock-in reporter) PMID:19653310; (TS28, knock-in reporter) PMID:19653310
- Arnt2 (aryl hydrocarbon receptor nuclear translocator 2): (TS25, RNA in situ) PMID:12502753
- Sostdc1 (sclerostin domain containing 1): (TS27, RNA in situ) PMID:14623234
- Dlx3 (distal-less homeobox 3): (TS24, RNA in situ) PMID:11180832
- Tfap2b (transcription factor AP-2 beta): (TS24, RNA in situ) PMID:22639370
- Eif2ak3 (eukaryotic translation initiation factor 2 alpha kinase 3): (TS22, RNA in situ) PMID:32758541

Structure: dental sac
Identifier: EMAPA:35275
Parent terms: part of tooth mesenchyme
